# hsa-miR-30a-5p

Organism: Homo sapiens
Source: ENCORI (starBase), predicted sites supported by Argonaute CLIP-seq

Targets (1619):
AC073508.2 TOMM5 PHF6 FBXO45 MAP3K7 LDLR ZSWIM6 USP2 LIN28B RELL1 CLNS1A P4HA2 POLR1F FUBP3 PLEKHO2 CYB561 ZIC2 LIMS1 CNOT9 DDIT4 GNPDA2 AL135905.2 CAPZA1 ZMYND8 ZBTB38
CUL2 PDLIM4 CISD2 POM121 DMXL2 INTS2 SNRNP48 AFAP1 CEP112 ITGB1 FYCO1 MED6 PTGFRN ARID4B CMTM4 FOXG1 WDR82 NR3C1 SELENOF MYO18A OSBPL11 LCOR NR2F2 KCTD5 EPHA4
PAFAH1B2 SGK3 ZC3HAV1 AC099850.2 RC3H2 FST ZCCHC14 FAM81A PNMA1 ARHGAP29 FAM217B CDK12 RHEBL1 FRMD4A CHRM3 ATP2B2 IRS1 SLC30A4 EAF1 LNPK STAG2 TMED2 SMARCD2 EGLN2 SAE1
FOXA1 CTHRC1 ZNRF3 CKS2 XRN1 HDGFL3 SUPT4H1 WDR44 SMC1A OTUD4 SBK1 PLIN3 GNAQ DOC2A IQSEC1 DCUN1D4 IGF1R RAP1B MEIS2 HBS1L STARD3 MYCN SLC44A1 RARB TBC1D2B
FRS2 AKAP6 PTPN13 PFN2 CD99 ARIH1 RNF4 ZNF367 CZIB SOBP POLE3 KMT2D EXOC4 ANKRD52 KLHL2 PELO SPPL3 BPTF ELK3 ELOVL7 MARCHF6 SNX10 GTF2H1 PLAGL2 KLHL18
PPTC7 NDUFA12 AC055839.2 LPCAT2 RAPGEF2 ST8SIA4 USP14 ZNF286A RAD23B PREX1 BNIP3L PEG3 SOX9 FLVCR1 DNMT3A EPB41 PSMD7 VAMP3 EDC3 CADM2 FAM219A SLC38A2 PC TMED7 YME1L1
NCOA3 TOGARAM1 CTNNB1 MLLT10 CD9 NHSL3 ATF1 RAB21 PANK3 LDHA ACP1 LRCH2 SMG7 JPT2 LYRM7 DOCK7 CHI3L1 WASL CYP51A1 TCTN3 UBA3 TBX5 CCNE2 GAN VKORC1L1
LRRC8B CENPQ MANBA MAP3K2 SLC71A1 LEPROTL1 NOTCH2 ZNF268 NOVA1 DUS4L-BCAP29 DKC1 LIFR QRFPR AC132217.2 SPAG9 PNKD SEC62 GOLGA8A SEPTIN8 UFM1 BAG4 YWHAG DLX1 RPA2 TUBGCP3
AP3S1 PLXNC1 R3HDM1 FGF5 PHC3 SOCS1 VAV2 ADAM19 AC093423.3 GNPDA1 DTWD1 BCL6 DDX47 ESF1 NECAB1 ZNF566 FAM199X ATRN TRAK1 TNRC6C DORIP1 DIPK2A USP53 ADGRA3 NRIP1
KPNA6 EGR3 IFNLR1 CCP110 CBX3 ARL8B SUV39H2 CDK17 NTM GPATCH2L ZYG11B MIMS2 CNKSR2 C19orf12 WSB1 RBM15 YPEL2 ATP11C MTTP ANTXR1 SREK1IP1 PRKAR1A LBR SFXN1 IL6ST
RLIM LARP4 KATNAL1 PPIP5K2 MAP3K20 ITGA6 NADK KIF5B PURA MIER3 MAST4 TPP1 APOLD1 SEMA6A ADARB1 HIPK2 PLXNA1 SAMD4A SNX8 PABPC4L WDR43 SLC7A2 MARK3 TRAF3 PRDM1
MED28 RPUSD4 C4orf46 MVB12B CDC37L1 FAM91A1 UHRF2 ADGRL4 ASB2 AC118553.2 ELF1 RNF139 NR1D2 ZBTB18 MKRN3 SMUG1 SEC23IP CBX8 KDM6B CECR2 YPEL5 GANC CBX7 CTDSPL2 PDE4D
SNAI1 FXR1 MBNL1 ROCK2 PGP GOLGA1 IL1A MAPRE1 PRR14L SEC23A PAWR SRPRA WARS1 UBN1 FAM110B PTAR1 KPNA1 STX12 EPB41L2 TNFAIP2 ATOSA EGFR KMT2A ZNF770 NEMP2
VMP1 MIA3 ABHD2 MEX3B UGGT1 URGCP ELK4 OSBPL8 MAP3K5 ARF6 NPC1 DPY19L3 ZNF518A BRCA1 TRIM33 MOCS3 ZNF827 NBR1 ERCC3 SSBP2 ARID3A KIF11 PTEN MINPP1 SH2B3
TOMM70 SNX2 LIN7C KLHL24 LAMA1 CHMP1B ZNF318 GOLGA8B CHD1 WWP1 PDAP1 ZNF184 ZBTB11 DLGAP1 PPP3R1 TNPO1 PPFIA2 HECTD3 THAP12 KIF3C B4GALT1 CPNE8 RPS6KA2 TUSC3 PAX9
OXR1 MMD PCLAF CALML4 ARL4A CASP3 SLC9A8 FKTN PLA2G12A RNF217 CEP120 UBE2D3 SLC12A5 LYPLAL1 TET2 JADE2 TRAPPC14 RUNX2 DET1 COPS7B MMP16 ABL1 SLC35H1 PRKAA2 CCNT2
ZDBF2 PPP4R2 SAMHD1 GMEB2 RAB2B ATL2 SELENOT AC019117.1 SAMTOR SEC24D FHIP2A NLGN1 KIF1A MAML1 CTTNBP2NL PTPN11 ASCC3 STAU1 FZD3 KIAA0930 LDB3 MAN1A2 H6PD PIGA EFCAB14
YOD1 ABRACL TET1 MPZL3 WASHC4 USP32 FSD1L TENT5A CYRIA RNF138 NECAP1 CEP170B MTMR12 ITGA2 SIK3 FRMD6 USP21 SETD2 CCDC117 GMNN HNRNPA0 PDS5A RASAL2 YWHAZ BRD3
MTPN CDK6 VBP1 SIK2 NUP58 JUN BTBD7 BX470111.1 GPCPD1 CHD9 CPOX ATP6V1B2 IFNAR2 TNRC6A PLPP6 PPP2R1B USP22 TMEM41A MPZ ZRANB2 SFMBT1 SDAD1 ALDH9A1 PKDCC KPNA4
AC244197.3 REXO4 TRIM37 NF1 GTF3C4 TRIM44 CLCF1 ZNF12 ZSCAN29 TAB2 NID1 EEF1A1 FAM13A RAB23 APBB2 TRIO RECQL GOLGA4 STK35 TANK PTPN21 PDCD2L SKP2 COQ7 RUBCNL
TTC33 WDR1 PPP1R3B PCDH19 MAN1B1 SMARCE1 ADORA2B KCNJ3 CD80 BAZ1A SCML2 CLDND1 TMED10 LSM14B CCDC50 LRP6 STXBP1 PHTF2 DYNC1LI2 IL6R G3BP1 ANKRA2 TRIM5 RBM26 LIMCH1
PLXNA2 EED ZFX ETNK1 SLC7A6 ELAVL2 NFIB IPO7 NSD1 HNRNPUL2 LRRFIP2 ATP2B1 FUCA1 TNFRSF11B GALNT1 UNKL DLG5 BLOC1S6 SLC36A1 PPM1A SLC37A3 MRPL35 EXOSC3 B4GALT6 GRK6
EPDR1 AHNAK PICALM DOCK1 HECW2 SLC39A10 TMEM33 ZBED1 PRKACB DENND11 CAMK4 CLOCK HOXA1 MCF2L EGLN3 PCM1 UBR1 UBE2R2 ARL5B SPTY2D1 MGST2 MON2 WDCP AVL9 ERLEC1
SH3GL1 VAT1 MAPKBP1 POM121C SNRK KLHL28 RDH10 CTRL RRM2B NEDD4L ZNF761 CHMP3 PIGT TXNDC12 RCHY1 RASA1 MAPK1 TWF1 ZCRB1 SLC22A23 SEC22C JAG2 ZNF664 HCLS1 UBE2V2
XPO1 DGKZ WDR75 MAST2 GFM1 PEDS1 SLC4A7 DOLPP1 DDI2 SSX2IP SLC7A11 TRPS1 PPWD1 NIFK DBF4 TRIM62 CWC25 DDX46 CPE JDP2 TENT5C GABRA2 ACTR1A ALDH1A3 DNAJB11
RAB8A UBE2O WDR36 FAM168B SLC35C1 SNAI2 ATP8B1 PPP1R2 E2F7 AL445685.3 DCTN4 INO80D SYPL1 PLCXD2 NACC1 SCN9A SENP8 BNC2 SLC31A1 RAP2B GRK5 P4HA1 CAMK2D MAPK8 ZFYVE21
ALG13 WDFY3 HIPK1 ADAM9 ARPC5 STX16 ST6GAL1 CLCC1 TENT2 CLTC ZNF680 PDGFRB MYOZ2 UHMK1 CHIC1 HIGD1A SSR3 SIAH2 DAG1 BIRC6 JAK1 RAB10 CHKA RBM12 CNOT7
CALD1 TIA1 CCNJL KLF9 LCLAT1 FAM107A PIAS1 ZNF608 APAF1 AC087632.2 EPHA5 KCTD20 OSBPL3 FKBP1A USP45 ZNF148 ZCCHC24 FNIP2 TDG PI4K2B KCTD3 ZNF805 KLHL7 IREB2 GLCE
TTLL7 REEP3 AGO1 HOXB8 IKBIP LATS1 RBAK RNF220 CHORDC1 MESD TIMP3 VAPA NR3C2 KLF3 DCUN1D3 KLHL20 TP53INP1 PTPN4 IGF2 TEAD1 SOCS3 CBX2 MLF2 ATAD1 SOAT1
STAT1 ZFY CAPN7 NOL12 RPL26 PALM2AKAP2 PGM1 SEMA5A AC107871.1 CD59 TMEM87A ITGAV CDX2 CALU MIER2 TRIAP1 CBX1 B3GNT5 ATP7B COL13A1 WDR4 SEC31A NIPAL1 SPG11 ZNF480
ITGB3 FRK MAGEE1 SCAMP1 GPX3 MCC ZFC3H1 C8orf76 TNFSF9 PPP3CB ITPRIPL2 EXTL2 USP1 NPAS2 SLC33A1 MATR3 BUB3 CHMP4B ELL2 FNBP4 DIP2B SOX4 EFNA3 VIM HNRNPC
U2SURP MYBL2 RABGAP1 USP37 NOL4L LARP1 NCS1 RAB2A C10orf88 BAZ2B RBM15B ARHGAP11A SIX4 PELI1 BRIX1 KDM5B PER2 YTHDF3 ZDHHC17 GATM WDR47 NIPA1 FBXO34 VPS26B DNAJB4
FRZB SATB2 AL138752.2 FYTTD1 EML4 BRWD3 ARID1A IQGAP1 STX7 ALDH2 DESI2 PPIL3 PIK3C2B PIK3R2 PHF13 EDNRA LONRF1 ASCL1 DR1 AASDHPPT NUCB2 ADAM10 CMAS UBE2K TRIM71
MOV10 TGDS RNMT SNAPIN NEIL2 HIC2 PSMD10 RNF14 RNGTT PPP1CC DOCK4 BCOR PHACTR2 RIMOC1 PCGF5 CEP350 LMBR1 GLCCI1 FIGN UGT8 PDK4 VPS36 ABCE1 NAB1 SYNJ2
NDEL1 NEFL DPYSL2 GJA1 AC135178.3 APLP2 ECT2 RBM5 NFAT5 CD248 BLTP3A EDIL3 EIF4G2 PTK7 UBE2G1 TRIM22 MAP4K4 TMEM165 NCOA7 GALNT7 PROX1 UBE3C IDH1 SLC41A1 SNX27
HNRNPA1 LMO3 ADNP ADAMTS9 CELF3 RAB15 NUCKS1 OSTM1 MBNL2 TRIM23 SEC24A TPRG1L VCL ICMT RUNX1 PITX1 FOSL2 USP46 KDM5A KATNBL1 ZBTB40 DNAJC13 SIKE1 SERP1 MFAP3L
UBE2D2 HLF ZBTB34 ZNF585A SCN1A NSD2 PCDH10 RORA USO1 RAPGEF4 LAMC1 AP2A1 CCNF CD2AP MEX3C ENC1 EIF2B1 H2AZ2 DDX5 MECP2 FBXL20 ADPRHL1 MIB1 ARCN1 AKT1
PIP4K2A ZCCHC2 GCNT2 TMOD2 ZFP36L1 SLC39A11 EEA1 IBTK ENPP4 MED26 LMNB2 CNOT6 ADGRL3 CCND2 SEPTIN7 SATB1 ANKRD17 MAFG PGPEP1 KIAA0040 RNF149 AC004687.2 CFL2 ARF4 PIP4K2B
SNX30 ALG9 TEK DDHD2 NLRP1 CCNY TNKS2 LMAN1 NAPG SRSF7 TRIB3 LRRC8C FBXW7 KXD1 PEAK1 PDCL RARG RAVER2 MBD6 FAM220A MAL C12orf76 CELSR3 LYPLA1 TMEM87B
DYNLT3 ELOVL5 NEK4 TLE1 LPP NRBP1 BCL9 AIDA RGCC VEZT FNDC3B ITPK1 STK39 QKI PRRG1 CERK PRKX POLR1A PEX3 RNF144B NDUFS5 GTF2E2 PLEKHM3 GRB10 UBE2J1
FOXB1 SNX18 CCNA2 MAOB NUDCD3 SEPTIN3 TMX1 G3BP2 PON2 SLC26A11 MTCL2 ZNF460 TENT4B MSANTD4 LRRC8D H3-5 CRLF3 TXNDC5 TBPL1 ST3GAL5 CLDN12 ZFYVE26 ALG10B FAM171A1 TET3
RPS6KC1 GFPT2 INHBA HSPA5 AFF1 MZT1 EMCN RABGAP1L NLK CADPS VPS41 TIMCC CPSF6 MIS18BP1 RNF114 HYCC2 PGM2L1 NAP1L1 ARLN REEP1 PCGF3 GPR180 SALL4 ELMOD2 PAPOLA
MYZAP TSEN15 SH3KBP1 OGA TAOK1 C8orf44-SGK3 SAMD8 WDR89 CALM1 ERLIN1 CAMK2N2 PBRM1 CDC42BPA MLXIP UBXN8 EMC4 SP1 KMT2C DLGAP4 CUL4B DENND4C TBC1D20 SGPL1 MAP3K12 BCLAF1
FSTL1 MTMR9 YBX3 SYNDIG1 MAP1LC3B TMT1A PRLR MEF2D NRP1 E2F3 EEIG1 TTLL12 TBL1X PHETA1 DOCK10 ATP7A C21orf91 PGBD2 PTPN20 UQCRB MANBAL IRS2 CPEB3 SYNPR PPARGC1A
ZNF614 VAMP7 PPP6R3 UBN2 RPL37 TM4SF1 SETD7 CSNK2A1 COTL1 STX6 CDC34 BLOC1S5-TXNDC5 FN1 VCPKMT HNRNPA2B1 TGIF1 NR6A1 C6orf89 ZFP36L2 WDR37 SLC2A14 SORBS1 EHF DSCC1 NAA25
KCNRG YTHDF2 KBTBD6 RRAGD EPG5 ENOX2 PPP3CA KALRN COMMD2 ABI2 TNPO3 BCL2L1 TNFRSF10B TRIR SNTB2 WDR26 NT5E BDKRB2 SETD3 AL049629.2 ZNF746 EPC2 AGFG2 UBXN4 JMJD1C
CD151 GID4 ITGA5 ACVR1 ARRDC4 BRWD1 RNF157 RAB14 TADA2B RHOB ELMO1 CBFB EML1 CTPS2 GPR157 MARCKS CDCA8 MFSD6 MAP9 PEG10 TRIQK CKAP5 AC069544.1 SLC25A36 CCNA1
ACAP2 RASGRP3 SH3PXD2A CRKL SLC2A3 SIGMAR1 LIF ZNF507 KLHL15 RSRP1 RNF34 SETD1B BSN IDS SACK1F PNRC1 ZNF711 SETD5 PPM1B CPD AFF4 SLC6A6 CCDC43 ZNF644 NR4A2
CREM ATXN1 PRPF40A PREPL HERC2 MAP3K21 MYO1C PUM1 FNDC3A RAB7A SUDS3 POGLUT3 PIN4 RPRD1A FAF2 PMP2 BAG2 TMEM106B SORBS2 VPS33A CAMK2N1 B4GALT5 ZNF521 CCDC97 ATAD2B
HDIP1 YES1 CDC50A ZBTB7A NEBL PMM2 NCK2 DGKH ACBD5 ERO1A ARL6IP1 FOXN2 SMC4 CMC4 RFX7 TACC1 SLC6A9 MYO9B IRF4 DSTYK CCDC71L SOX12 TMEM181 TMCC1 GNB1
GSPT1 GUCY1A1 FNIP1 ATP11B IRF2BP2 BACH1 TSC1 SCML1 RTN4R PRUNE2 SNX16 ZFHX3 MRPL19 PRC1 GALNT2 AKIRIN1 GLI2 SIRT1 JUNB TPP2 ADD1 ZNF264 ATP2A2 ACP2 PPIL4
RANBP9 RABIF ENDOD1 HNRNPA3 SLC29A3 CTPS1 PPP2R2B NUS1 IFNGR2 KRAS POLDIP2 DHX40 CHD7 NCEH1 LMOD3 ZEB2 SPEN MCU PLAG1 SLC30A7 HIF1AN SUB1 ADRB2 AP1S2 SOCS6
IL21R ZFAND5 SRSF10 SLC35B4 VWA8 TBC1D10B PLEKHB2 FAM169A CHST2 OTUD6B CCDC6 SRSF3 UBE2F DNAJC8 IKZF2 IER2 MPZL2 ZDHHC20 MYH9 RASGEF1B DSG2 AMOTL2 NACC2 PITPNB ZNF862
TULP4 PDCD10 C2orf72 LMLN VCF1 EPB41L4B SLC35G2 AC007192.1 RAI14 RANBP2 TRIM13 FAM43A FAHD1 LPCAT1 CAND1 PTTG1IP RDX FYRD1 ARID5B DHX36 HCFC2 STK17B DLG2 ATP8B2 SEMA6D
SLC7A5 SNIP1 MAL2 TSPYL4 MARCHF5 CKAP2 GCLC SON KIF1B DDAH1 AHR KHNYN PUM2 Z82190.2 ZHX1 RRP1B MYDGF MOSMO ZMYM2 CPEB2 MTHFD1 SYNGR3 PPP1R9A RAB4A STC1
USP15 COL12A1 MARVELD2 TASOR2 CREBZF TTC17 STIM2 NUAK1 KLF10 RFFL USP34 BTBD10 ATP5MJ MTNAP1 MYPN DPY19L1 RASSF2 CFDP1 PROSER1 PTGIS POU3F2 EXD2 WNT5A ATG12 REEP5
WIPF3 TMTC1 BCL2 MAT2A FZD5 MYH10 TNRC6B MBLAC2 PPARGC1B OSBPL1A IPMK SYBU FEM1C ITSN1 SH3RF1 EDEM3 GXYLT1 S100PBP INSIG1 CPSF2 SAP30 KLHDC10 TM2D2 SACS SP4
TMEM47 SLC11A2 TCF4 GNAI2 RFX6 JARID2 STT3B AP4E1 AC013489.1 PRDM13 RALGPS2 RAP2C CAMSAP1 ZBTB24 RAB11A TRERF1 CD164 SPCS3 NEDD4 MTF2 TENM3 CHMP2B CACNB2 TMEM135 SLC35A5
RNF213 EIF1AX ELOVL6 JOSD1 REV3L CREG1 MPHOSPH6 SPRYD3 ACTN1 USP38 SUPT20H AK3 GFOD1 DCUN1D1 TNFRSF10D GPRIN3 STRN3 RMND5A AFF3 PSME3 PSME4 CDC42SE1 ERAP1 FLT1 PXK
ZBTB41 CPEB4 SLC38A7 ERRFI1 EFR3A ITGA8 LPGAT1 SOS1 PRP4K LATS2 SLC38A1 TIMP2 NT5C3A BCAP29 SCYL3 RNF168 WDFY2 TFAP2A RASD1 TPM4 TMEM245 KIF3A BAHD1 ELOVL2 TM9SF3
DEPDC5 SOX11 ADO KIFBP LMBR1L DCBLD1 POLR2G MAN1A1 PNISR ENTPD1 CILK1 FOXK1 LEPR NR5A2 MSI2 DEPDC1B PPP1R12A ZBTB6 GNA13 CARNMT1 PDS5B TFDP1 LOX ANLN IAH1
PDE7A QSOX2 LONRF2 KDM3A AMOTL1 AK4 KPNB1 MTDH GM2A COL9A3 ACAT2 VASH1 GAREM1 AZIN1 CTH MAF RBSN SMG8 NOTCH1 ZBTB10 SERINC3 ZBTB39 PPP1R12B NFIA RNF135
MCFD2 ASAP2 SBF1 GRHL2 PSD3 SERPINE1 INPP4A MYO5A GIGYF1 SLC5A3 MSN MBTD1 CBLB ZFP1 ARHGEF6 BCL10 PTP4A1 PRRC2C RGL1 IFFO2 SKIL NUFIP2 GALNT3 FANCF ZC3H6
AGO2 FOXP4 KRT8 ORC2 ALPK3 TRAPPC8 SPRY2 CDCA7 GSKIP HOXD9 NAA50 MME RRM2 RNF44 AKAP10 CPSF7 PPP1R15B DERL1 SUCLG2 WBP1L MIGA1 AKAP11 UPF2 TCP11L1 TMEM170A
CHML GLUD1 ACTR10 BRD1 CSNK1G1 KCTD12 PGM3 SPOCK3 PHF20 ZNRF1 CEP15 IGF2R ABCC10 C3orf38 ATL3 OVOL1 TNKS EEF2K TMC7
